# BARD1-related cancer predisposition

Organism: Homo sapiens
Source: GenCC gene-disease validity submissions

Genes (1):
- BARD1 (BRCA1 associated RING domain 1): definitive (autosomal dominant, ClinGen) PMID:15342711 PMID:18443292

Identifier: MONDO:0700267
